Organism: Homo sapiens
Source: ScType database
Tissue: Heart

Expressed markers (15):
NXPH1, PHOX2A, GAL, PRPH, TMC3, NECAB2, ECEL1, SST, OPRM1, DDC, CHRNA3, PIRT, SLC10A4, GATA3-AS1, GALR1

Cell type: Visceral neurons, Heart
